Organism: Drosophila melanogaster
Source: FlyBase gene groups

Members (2):
- otu (ovarian tumor)
- CG3251 (uncharacterized protein)

Gene group: Serine-type otu deubiquitinases (OTU-DUB-S)
Identifier: FBgg0001679
Parent terms: subgroup of Deubiquitinases (DUB); subgroup of Serine peptidases (SPEPT)
